Ossification Of The Posterior Longitudinal Ligament Of The Spine
Homo sapiens, Enrichr library PhenGenI Association 2021

Set type: genes mapped to variants associated with a trait
Resource: https://www.ncbi.nlm.nih.gov/gap/phegeni

Genes (11):
- CCDC91 (coiled-coil domain containing 91)
- DLX6-AS1 (DLX6 antisense RNA 1)
- DNMT3A (DNA methyltransferase 3 alpha)
- EIF3H (eukaryotic translation initiation factor 3 subunit H)
- HAO1 (hydroxyacid oxidase 1)
- LINC00536 (long independently transcribed non-coding RNA 536)
- LOC100506393
- MIR4642 (microRNA 4642)
- RSPO2 (R-spondin 2)
- SRSF10P2 (serine and arginine rich splicing factor 10 pseudogene 2)
- SUPT3H (SPT3 homolog, SAGA and STAGA complex component)
